(S)-2-hydroxy-acid oxidase activity
Dictyostelium discoideum, Gene Ontology annotations

Catalysis of the reaction: (S)-2-hydroxy-acid + O2 = 2-oxo acid + H2O2.

Identifier: GO:0003973
Parent terms: is a oxidoreductase activity, acting on the CH-OH group of donors, oxygen as acceptor
Aspect: molecular function
Evidence codes: IEA electronic annotation; ISS sequence or structural similarity

Genes annotated directly (1):
- hao (hydroxyacid oxidase): enables, IEA; ISS
